mitotic sister chromatid segregation
Danio rerio, Gene Ontology annotations

The cell cycle process in which replicated homologous chromosomes are organized and then physically separated and apportioned to two sets during the mitotic cell cycle. Each replicated chromosome, composed of two sister chromatids, aligns at the cell equator, paired with its homologous partner. One homolog of each morphologic type goes into each of the resulting chromosome sets.

Identifier: GO:0000070
Synonyms: mitotic chromosome segregation
Parent terms: is a sister chromatid segregation; is a mitotic cell cycle process; part of mitotic nuclear division
Child terms with annotated genes: mitotic spindle elongation (3); mitotic chromosome condensation (7); mitotic metaphase chromosome alignment (10); mitotic sister chromatid separation (2); mitotic spindle assembly (18)
Aspect: biological process
Evidence codes: IBA biological aspect of ancestor; IEA electronic annotation; IGI genetic interaction; IMP mutant phenotype; ISS sequence or structural similarity

Genes annotated directly (5):
- cenpi (centromere protein I): involved in, IEA; IBA
- ncapd2 (non-SMC condensin I complex, subunit D2): acts upstream of or within, IGI with ZFIN:ZDB-MRPHLNO-090828-4, ZFIN:ZDB-MRPHLNO-090828-5 PMID:19586528; IMP PMID:19586528
- kntc1 (kinetochore associated 1): involved in, IBA
- ncapg2 (non-SMC condensin II complex, subunit G2): involved in, IBA
- ncapg (non-SMC condensin I complex, subunit G): acts upstream of or within, IMP PMID:19586528

Genes annotated directly: involved in, ISS (4):
- ran (RAN, member RAS oncogene family)
- ska1 (spindle and kinetochore associated complex subunit 1)
- ska2 (spindle and kinetochore associated complex subunit 2)
- ska3 (spindle and kinetochore associated complex subunit 3)

Further genes annotated to more specific terms (31):
- ndc80 (NDC80 kinetochore complex component)
- arhgef10 (Rho guanine nucleotide exchange factor 10)
- seh1l (SEH1-like (S. cerevisiae))
- cep192 (centrosomal protein 192)
- phf13 (PHD finger protein 13)
- ccdc61 (coiled-coil domain containing 61)
- smc2 (structural maintenance of chromosomes 2)
- si:ch211-161h7.4 (si:ch211-161h7.4)
- smc4 (structural maintenance of chromosomes 4)
- akap8l (A-kinase anchoring protein 8 like)
- wrap73 (WD repeat containing, antisense to TP73)
- mzt1 (mitotic spindle organizing protein 1)
- nusap1 (nucleolar and spindle associated protein 1)
- kif23 (kinesin family member 23)
- clasp2 (cytoplasmic linker associated protein 2)
- ncaph2 (non-SMC condensin II complex, subunit H2)
- map9 (microtubule-associated protein 9)
- znf207a (zinc finger protein 207, a)
- kif11 (kinesin family member 11)
- tex14 (testis expressed 14, intercellular bridge forming factor)
- cdca8 (cell division cycle associated 8)
- abraxas2 (abraxas 2, BRISC complex subunit)
- nuf2 (UF2 component of NDC80 kinetochore complex)
- spdl1 (spindle apparatus coiled-coil protein 1)
- abraxas1 (abraxas 1, BRCA1 A complex subunit)
- znf207b (zinc finger protein 207, b)
- ewsr1a (EWS RNA binding protein 1a)
- aurkb (aurora kinase B)
- spice1 (spindle and centriole associated protein 1)
- tpx2 (TPX2 microtubule nucleation factor)
- bccip (BRCA2 and CDKN1A interacting protein)
